Organism: Rattus norvegicus
Source: Gene Ontology annotations
Aspect: biological process
Evidence codes: ISO sequence orthology

Genes annotated directly (2):
- Nox3 (NADPH oxidase 3): acts upstream of or within, ISO
- Otop1 (otopetrin 1): acts upstream of or within, ISO

GO term: detection of gravity
The series of events in which a gravitational stimulus is received and converted into a molecular signal.
Identifier: GO:0009590
Parent terms: is a detection of external stimulus; is a detection of abiotic stimulus; is a response to gravity
